Organism: Homo sapiens
Source: Harmonizome dataset CTD Gene-Disease Associations
Set type: disease
Association: gene-disease associations by manual literature curation
Measurement: association by literature curation

Genes (21):
- IL6 (interleukin 6)
- IL1A (interleukin 1 alpha)
- IL1B (interleukin 1 beta)
- TNF (tumor necrosis factor)
- CYP27B1 (cytochrome P450 family 27 subfamily B member 1)
- ABCB1 (ATP binding cassette subfamily B member 1)
- CCL2 (C-C motif chemokine ligand 2)
- IFNG (interferon gamma)
- CYP3A4 (cytochrome P450 family 3 subfamily A member 4)
- BCL2 (BCL2 apoptosis regulator)
- TGFB1 (transforming growth factor beta 1)
- NOS2 (nitric oxide synthase 2)
- CDKN1A (cyclin dependent kinase inhibitor 1A)
- CDKN1B (cyclin dependent kinase inhibitor 1B)
- CASP3 (caspase 3)
- TP53 (tumor protein p53)
- HMOX1 (heme oxygenase 1)
- EDN1 (endothelin 1)
- CAT (catalase)
- MMP2 (matrix metallopeptidase 2)
- S100A9 (S100 calcium binding protein A9)

Gene list: Polymyositis
Link: http://ctdbase.org/detail.go?type=disease&acc=MESH:D017285
